Organism: Mus musculus
Source: miEAA, GO Annotations indirect mature

microRNAs (22):
mmu-let-7b-5p, mmu-miR-106a-5p, mmu-miR-106b-5p, mmu-miR-132-3p, mmu-miR-17-5p, mmu-miR-1894-5p, mmu-miR-20a-5p, mmu-miR-20b-5p, mmu-miR-329-3p, mmu-miR-344d-3p, mmu-miR-344e-3p, mmu-miR-350-3p, mmu-miR-362-3p, mmu-miR-410-3p, mmu-miR-412-5p, mmu-miR-425-5p, mmu-miR-466f-3p, mmu-miR-466i-3p, mmu-miR-532-3p, mmu-miR-876-5p, mmu-miR-9-5p, mmu-miR-93-5p

microRNA set: negative regulation of translational initiation (GO:0045947)
